Organism: Homo sapiens
Source: Harmonizome dataset HMDB Metabolites of Enzymes
Set type: metabolite
Association: protein-metabolite associations by manual literature curation
Measurement: association by literature curation

Genes (34):
- LIPF (lipase F, gastric type)
- PNPLA3 (patatin like domain 3, 1-acylglycerol-3-phosphate O-acyltransferase)
- APOE (apolipoprotein E)
- CETP (cholesteryl ester transfer protein)
- CPT2 (carnitine palmitoyltransferase 2)
- PNLIP (pancreatic lipase)
- MOGAT1 (monoacylglycerol O-acyltransferase 1)
- LIPA (lipase A, lysosomal acid type)
- LIPG (lipase G, endothelial type)
- APOA4 (apolipoprotein A4)
- APOC3 (apolipoprotein C3)
- MTTP (microsomal triglyceride transfer protein)
- CD36 (CD36 molecule (CD36 blood group))
- LPL (lipoprotein lipase)
- CPT1B (carnitine palmitoyltransferase 1B)
- PNLIPRP1 (pancreatic lipase related protein 1)
- CPT1A (carnitine palmitoyltransferase 1A)
- P4HB (prolyl 4-hydroxylase subunit beta)
- PNLIPRP2 (pancreatic lipase related protein 2 (gene/pseudogene))
- SLC27A1 (solute carrier family 27 member 1)
- LIPE (lipase E, hormone sensitive type)
- MOGAT2 (monoacylglycerol O-acyltransferase 2)
- DGAT2 (diacylglycerol O-acyltransferase 2)
- MOGAT3 (monoacylglycerol O-acyltransferase 3)
- CEL (carboxyl ester lipase)
- APOA1 (apolipoprotein A1)
- APOB (apolipoprotein B)
- PNPLA4 (patatin like domain 4, phospholipase and triacylglycerol lipase)
- DGAT1 (diacylglycerol O-acyltransferase 1)
- LIPC (lipase C, hepatic type)
- CES1 (carboxylesterase 1)
- PLB1 (phospholipase B1)
- MGLL (monoglyceride lipase)
- APOA5 (apolipoprotein A5)

Gene list: TG(16:1(9Z)/18:3(6Z,9Z,12Z)/20:3n6)
Link: http://www.hmdb.ca/metabolites/HMDB48775
